# regulation of platelet-derived growth factor production

Organism: Mus musculus
Source: Gene Ontology annotations
Aspect: biological process
Evidence codes: IMP mutant phenotype

Any process that modulates the rate, frequency, or extent of the appearance of any platelet-derived growth factor due to biosynthesis or secretion following a cellular stimulus, resulting in an increase in its intracellular or extracellular levels.

Genes annotated directly (1):
- Ndrg2 (N-myc downstream regulated gene 2): acts upstream of or within, IMP PMID:19815093

Further genes annotated to more specific terms (2):
- Ptgs2 (prostaglandin-endoperoxide synthase 2)
- Serpinb7 (serine (or cysteine) peptidase inhibitor, clade B, member 7)

Identifier: GO:0090361
Parent terms: is a regulation of cytokine production
Regulates: regulates platelet-derived growth factor production
Child terms with annotated genes: positive regulation of platelet-derived growth factor production (2)
